# release of sequestered calcium ion into cytosol by sarcoplasmic reticulum

Organism: Mus musculus
Source: miEAA, miRPathDB GO Biological process mature

microRNAs (1):
mmu-miR-211-5p
